microRNA: mmu-miR-140
Species: Homo sapiens
Database: miRecords validated targets

Validated targets (1):
- HDAC4 (histone deacetylase 4): PMID 16828749
